# BLOC-2 complex

Organism: Danio rerio
Source: Gene Ontology annotations
Aspect: cellular component
Evidence codes: IBA biological aspect of ancestor; IEA electronic annotation

A protein complex required for the biogenesis of specialized organelles of the endosomal-lysosomal system, such as melanosomes and platelet dense granules. The human complex contains the Hps3, Hps5, and Hps6 proteins; the mouse complex contains ru2 and ru.

Genes annotated directly (2):
- hps6 (HPS6 biogenesis of lysosomal organelles complex 2 subunit 3): part of, IBA
- hps5 (HPS5 biogenesis of lysosomal organelles complex 2 subunit 2): part of, IEA

Identifier: GO:0031084
Parent terms: is a BLOC complex
